# Cystic Echinocccosis

Organism: Homo sapiens
Source: DisGeNET, all sources
Class: Disease or Syndrome

Score 0.3 or more (3):
ALB, HBB, TF

Score below 0.1, mostly text-mined (23):
- IL9 (interleukin 9)
- EDNRB (endothelin receptor type B)
- IFNG (interferon gamma)
- IL4 (interleukin 4)
- IL17A (interleukin 17A)
- MT-CO1 (mitochondrially encoded cytochrome c oxidase I)
- MT-CO2 (mitochondrially encoded cytochrome c oxidase II)
- MT-CYB (mitochondrially encoded cytochrome b)
- RAD9A (RAD9 checkpoint clamp component A)
- THBS1 (thrombospondin 1)
- TLR4 (toll like receptor 4)
- TNF (tumor necrosis factor)
- CRISP2 (cysteine rich secretory protein 2)
- KLF4 (KLF transcription factor 4)
- FOXP3 (forkhead box P3)
- FAM20C (FAM20C golgi associated secretory pathway kinase)
- EPC1 (enhancer of polycomb 1)
- SPZ1 (spermatogenic leucine zipper 1)
- SLCO6A1 (solute carrier organic anion transporter family member 6A1)
- PRSS55 (serine protease 55)
- GSTK1 (glutathione S-transferase kappa 1)
- MIR19B1 (microRNA 19b-1)
- RN7SL263P (RNA, 7SL, cytoplasmic 263, pseudogene)

UMLS: C4553297
